GO term: THO complex part of transcription export complex
Species: Sus scrofa
Database: Gene Ontology annotations
Description: The THO complex when it is part of the TREX (TRanscription EXport) complex that is involved in coupling transcription to export of mRNAs to the cytoplasm. In S. cerevisiae, it is composed of four subunits: Hpr1, Tho2, Thp1, and Mft1, while the human complex is composed of 7 subunits.
Identifier: GO:0000445
Synonyms: THO complex part of TREX complex
Parent terms: is a THO complex; part of transcription export complex
Aspect: cellular component
Evidence codes: IBA biological aspect of ancestor; IEA electronic annotation

Genes annotated directly (1):
- THOC7 (THO complex subunit 7): part of, IEA

Genes annotated directly: part of, IBA; IEA (4):
- THOC1 (THO complex subunit 1)
- THOC2 (THO complex subunit 2)
- THOC3 (THO complex subunit 3)
- THOC5 (THO complex subunit 5)
